Gene set: PMC9537523-41467 2022 33364 MOESM7 ESM.xlsx-scores Wilcoxon 1 MONTH ORG-EN1 N EN1
Species: Homo sapiens
Database: Enrichr library Rummagene transcription factors
Study: PMC9537523
Set type: gene sets mined from supplementary tables of open-access papers
Resource: https://rummagene.com/

Genes (975):
GNG8, ASXL3, GPM6A, COX7B, TRAPPC1, AKAP12, UNC13A, HERC2, NECAB1, RIMS1, GNAO1, MSRB2, CA10, PHYHIPL, SEZ6L2, GDAP1L1, BRINP2, NRP1, VDAC3, KIDINS220, PCP4L1, SKIL, GNB2, NDUFB11, CNGB1,
SNURF, IFT22, PTGER3, TRH, PIERCE1, MORN2, KLHDC8B, RSF1, EIF1B, SHOC2, LDOC1, NREP, COX17, ANKRD12, CDKN2D, NDUFB7, TXN, CFAP36, BTF3L4, ADCY2, MAP1A, RABIF, HSP90AA1, CHN1, TUBB2A,
DYNLL1, DPF1, STX1A, TMX4, LAGE3, CIAO2B, COA8, ATAT1, EIF1, PPFIA2, CLMP, COX8A, CELF5, LHX1, ACOT7, APBB1, ATP6V1A, KIF1A, ZNF821, ATP5F1E, SCD, CCDC184, PFDN4, UCHL1, PRPSAP2,
TUBB4A, RSPO3, THTPA, RUNX1T1, MAPRE2, BTBD3, ACTL6B, CFAP298, TMSB4X, PPP1R15A, JPT1, EPB41, MT-ND2, CPE, CEP170, LRRN3, FYN, CNR1, IQCE, OLFM1, MAP7D1, RIIAD1, RAB6C, RGMB, MYCBP2,
HINT3, CACNB3, NDUFB10, TMEM59L, CALB2, BEX2, NLGN4Y, DICER1, NHLH2, ATP6V0B, POU2F2, TINF2, PCDH17, ZFYVE9, STRBP, FGF14, AKAP9, TUBA1A, RUFY2, INA, LIN7B, CADM3, SNRPN, DEAF1, CRIP2,
TMEM9B, MTMR4, PODXL2, RAB7A, SNCG, BTBD10, TAF9, TUT4, STXBP1, FAM89B, HECTD4, DISP2, DSTN, PEPD, SNN, LIMD2, CYTH2, RSBN1L, NLN, FAM229B, ATP5PF, TCAF1, LHX9, RAB1A, ORAI2,
MTMR9, STMN4, PLPPR2, HCRT, GPR176, MGAT4C, RAB9B, TSPAN7, RAB40AL, VOPP1, MPP3, ZNF583, ATP6V1F, FDPS, STX12, PPP1R1A, SYT13, MAP1LC3A, CCDC112, JPH4, NSD3, EPS8L1, RAC3, MYL6B, CYB5A,
BAG6, ZFP90, ACYP1, SLC4A8, PGM2L1, PHACTR3, SSBP3, GRID2, SMDT1, C1QTNF4, ZFHX3, PRAF2, STARD3NL, CHD4, MAP4, WSB2, YPEL1, FSTL5, NT5C3B, ARL6IP5, PTS, ISLR2, CACNA1E, CORO1A, TTLL7,
PCBP4, SV2A, DENND1B, TCEAL3, SPOCK2, OAZ2, BEX4, RGS17, LPIN1, NT5C2, JAKMIP2, PTP4A2, RPS6KA2, SRGAP1, INSIG1, OPCML, PIANP, ZBTB38, ZNF608, CENPV, RPS6KL1, KALRN, NFU1, SERP2, ARL4C,
PKIA, CERS6, YWHAZ, DYNLT1, NRSN1, FAM219A, NDUFA8, DDAH2, PAK2, MIDN, RTN3, RCAN2, NSG1, FDFT1, ADCYAP1, EIF4E, ARID4A, RELN, TNRC6C, PMM1, ARHGEF9, DYNLRB1, ELAVL3, SCG5, AKAP6,
AMER2, TNPO1, NDUFA5, ZFAND5, ATP1A3, SMIM29, CMIP, MORF4L2, SNX4, NRIP3, PPP2R2B, RHOB, RNF10, ARHGEF12, XPR1, NDUFS7, MLLT11, STMP1, MKRN4P, RAB6B, EPC1, KDM1A, APP, TAFA2, CLCN3,
RNF24, PPP2R2C, NDN, KLHDC9, NFASC, ZCCHC18, CSNK1E, SMCO4, PAK3, MPHOSPH8, HCFC1R1, SH3GL3, CLTB, SLC37A1, DLL3, MEIS3P2, ATP5PO, MRPS6, STMN3, ERG28, ARF3, ERC1, FLOT1, PIGP, MEX3A,
PTMA, SLC8A1, TMEM14A, DTD1, H3-5, SCAPER, TTC9B, VBP1, CDK8, MIEN1, NEO1, DNMT3A, JUNB, KLF6, PEA15, CHD9, TMEM178A, BMP3, SEC62, REM2, MAGI2, UQCC6, TCEAL5, TM7SF2, GTF2I,
OLFM2, DACH1, ONECUT1, RND2, VPS29, PNMA2, SCOC, KLC1, ARG2, KIF3C, SYT5, PRXL2A, PSMD14, CDH18, PRDX5, SMARCE1, MKRN1, CALM2, ZNF880, SMPD3, KIF2A, ARPP19, NARF, MVD, DYNC1LI1,
SYP, CSRNP3, GRM7, JUN, CCDC30, MAPK8, KLHL23, ODF2L, SCG2, TMSB15A, DENND6B, STRN4, CFDP1, YWHAG, KRABD5, COX7A2P2, ENO2, PNMA8A, CD200, TMTC4, NDUFA3, HDAC2, CYCS, RNF11, NDUFB9,
SUMO2, PAFAH1B3, AFF4, STMN1, CIBAR1, CCSER1, KLF7, B4GALNT1, KIFAP3, DPYSL3, SAMD5, POLB, OAZ1, DRAP1, NDRG4, VGF, CELF3, PRKX, NAV1, ABAT, TRIM36, OPTN, TMTC1, ALCAM, LSM10,
SH3GLB1, SARAF, ATP6V1G1, ABRACL, NMNAT2, MTUS1, PPP1R18, SMIM14, SOBP, UBE2E3, CMPK1, CLASP1, JAZF1, PKIG, ATP5MC3, RALYL, SLC35E2B, RASGRP1, KIAA0232, NBDY, BZW2, PTPRN, AP2M1, MINDY3, CDH12,
TMEM200A, LHX2, TSG101, SLC38A1, DYNLT2B, DLG4, EBF1, KIAA0930, SSU72, PDE1A, KSR2, LINGO1, NAA10, CIRBP, DACH2, CEP89, BTBD8, KIF3A, DNAJA1, TNIP3, PCSK1, MYO5A, DLGAP4, RUNDC3B, NLGN4X,
CCDC85A, SRRM3, SPTAN1, RFK, ELAVL4, PCSK2, CNTN2, ACAT2, SAMD3, MORF4L1, RORB, ASB8, YWHAH, AP1S1, LYSMD2, ATOX1, TULP4, MCRIP1, NDUFS5, CXXC5, DCX, CBR4, CCDC157, SCN3A, ADGRG1,
COX5A, CTXN1, ATP6V0D1, NPDC1, RTL8B, PAFAH1B1, PRKAR2B, ATCAY, ANKRD46, HPCAL1, MAPK10, ARPC5, CDC42, UBE2D2, SNRNP35, SLC22A17, MRPL41, ZNF462, TLCD3B, CUTA, GET1, GPR161, NDUFC2-KCTD14, DPYSL2, SRSF8,
MTCL2, SCN3B, WNK3, PIN1, ARL3, ANKS1B, EPHB1, PDE4DIP, EBP, ATP5IF1, PAM, ZNF428, PALM, FTL, KHDRBS3, TPPP3, DHCR24, MSMO1, NRXN1, FADS1, NRN1, KIF5C, EPB41L3, CACFD1, SYT1,
PRKRA, SLC35E2A, SUSD4, FKBP1A, CHN2, LRRIQ1, TSC22D1, ATP6V1G2, GNG3, SBK1, NCAM1, KIF21A, ARPC1A, TNIK, NNAT, SOX4, G3BP2, PNPLA8, AHI1, HERC1, MEIS3P1, CCNI, RTN4, CAPN1, PRKCZ,
ABHD14A, RAB3C, ANTKMT, JTB, NACAD, RNF115, DYNC1H1, ACSL3, TMSB10, CD24, ZBTB7C, UBE2D1, HMGCR, SELENOT, GNG4, PMVK, DNAL4, DBN1, GAP43, DNAJB6, FXYD6P3, LHX5, PRRT2, AUTS2, DMTN,
ATP6V1D, GABRB3, CMAS, MINDY2, SMIM18, CHST8, EPHA3, ELAVL2, ROGDI, SORBS2, BDP1, SKA2, MACO1, PPP1R2, CXADR, CCDC186, MOB4, PLEKHO1, BASP1, CELF4, PCDH9, PIP4P2, COX6A1, PPP1R14C, SLC17A6,
SCAND1, SNAP25, SRPK2, GNB1, MRAS, GSE1, CCSER2, DNAJC12, DPCD, BRD4, PPP1R2B, XKR4, HS6ST3, BAD, APC, RABAC1, LY6H, SERINC1, BRINP1, GNAS, MTX2, TIMM17B, SMARCD3, DAAM1, CDK5R1,
FHL1, TMEM160, UBE2S, SYT4, TACC2, AR, MARCKS, DIO3, SAMD11, EOMES, H3-3A, FTH1, CALM1, MAPK8IP1, CFAP90, RUFY3, PPP1R17, EGR1, NOVA1, ATP6V1H, BLCAP, PGAP4, PRKAR1A, EMC7, COX20,
SH3GL2, BMERB1, CNRIP1, EVL, P4HTM, FNBP1L, SCG3, ATP8A2, SAMD14, FAM241B, BRWD1, TMEM196, DNM1, ARPC3, SNCA, VWA5A, NSG2, RBP1, TSPAN13, ATL1, ACTR10, MMD, GPC2, PTPN5, EFHC1,
NAP1L3, PLPPR3, CHGA, PCMT1, SYT7, CLASP2, PRKY, RIMS2, SPATS2, ATP5F1EP2, CFL1, NPAS4, EMC4, GRB2, MT-ATP6, MAPRE3, MAPT, HSPBP1, MAPK6, LCOR, AP2B1, VAT1L, TMEM169, NDUFB2, ANK3,
CHL1, GNAQ, ATP1B1, FKBP1C, ATOSB, CCDC167, INSM2, EMX2, CPEB4, PLD3, REEP2, ZNF688, GABARAPL2, DCTN1, CALM3, TMOD2, PPP3CB, MT-CYB, UBTF, BLOC1S2, DST, YWHAE, LNPK, CYB5D2, INSM1,
MARCKSL1, ZNRF1, DCC, BRK1, PTBP3, ZIC2, ATP5MK, FGF13, ARMCX3, PFDN2, INIP, NEFL, R3HDM4, SLIT1, SQLE, HMGCS1, SLC25A4, KRAS, SCN9A, PCSK1N, TAGLN3, PLEKHJ1, PHACTR1, PIAS1, PBRM1,
KCTD13, CLIP1, PEG10, BEX1, RHBDD2, FABP5P3, NAP1L5, NEFM, VPS26B, UBE2E2, SYNRG, SBNO1, RFTN1, TUSC3, TP53BP1, HSDL1, BTG2, PBX1, ATP6V1B2, RBFOX2, SYT14, EIF4G2, PIK3R1, IDS, TMEM163,
ACSL4, FBXL2, THRA, PRKAR2A, KMT2E, PSMA7, NDUFB4, MDH2, SMARCC2, EFNB3, CTTNBP2NL, TERF2IP, PJA2, SIRT2, CCDC28B, ELOVL6, SLF1, TMEM59, APLP1, IP6K2, MAP4K4, ZFHX4, TRAK1, GDI1, CEP126,
DPY30, SYN1, CNIH2, ATP6V0E2, UBE2B, REEP1, TMEM35A, RTN1, RALA, AP1S2, ATRX, SEC11C, AK1, ST7, LIN28B, HAGH, RAB40A, KIF5A, CBX5, ELOB, UBC, CAMK2N1, TUBGCP4, PTPRO, RAB6D,
RUNDC3A, CHGB, CCDC82, NECAP1, SDC3, CADM2, ZC3H13, ASAH1, GDAP1, WASF1, RAB3A, TBR1, LYST, TBCC, NDUFB8, GFOD2, CBLB, USP22, PTPRR, DUSP1, RTL8A, ENHO, ZMAT2, TCEAL7, RAB6A,
TTC3, PAPSS1, DLG2, MDGA1, PTPRE, DRAXIN, TAOK3, VPS28, YWHAQ, CSDE1, RTL8C, MYO16, NBEA, ADGRL1, TBCB, VAMP2, SCN2A, TUBB, PTMS, NUDT3, ZCCHC12, SPTBN1, NYAP1, MYT1L, MTURN,
SMAP2, NTS, VSTM2B, LEMD1, TUBB2B, MTSS1, GTF3A, RALGAPA1, SH3BP5, MAP1B, FAM161A, PARP6, SRD5A1, SLC2A13, COX7A2, EFNA3, AKIRIN1, BUD31, MPC2, KIF1B, TSC22D3, ACTB, RAB40B, ONECUT2, PPP1R2P1,
DCTN3, OCIAD2, GLRX, GPR153, PCLO, DGUOK, APC2, JUND, GPR162, COMMD9, SMARCA4, TPTEP2-CSNK1E, FOS, UBE3A, RABEP1, AFAP1, DPYSL5, DYNC1I2, FAM131A, FSD1, FXYD7, MAP2, LINGO2, TMEM108, CISD1,
ZC2HC1A, ARL8A, ZFR2, NDUFC2, FAM177A1, MEAF6, RAB11FIP2, RAB33A, GABRA2, ROBO1, GSK3B, GUK1, AKIRIN2, FSCN1, FABP5, MYL6, AGAP1, FXYD6, STMN2, PPP2R5B, TSPYL4, RERE, MAP6, HSP90AA4P, NLRP1,
MEIS3, PAK5, ARL16, APOO, HRAS, DCLK1, GNG2, IER2, CRMP1, RAB2A, MLLT1, SVBP, ASGR1, DZIP3, BAALC, GNAI1, ARPC2, UBE2L6, APBB3, CACNA2D1, FAIM2, ARHGDIA, SSBP4, VAT1, TRIM2
